GO term: positive regulation of sarcomere organization
Species: Drosophila melanogaster
Database: Gene Ontology annotations
Description: Any process that increases the rate, frequency or extent of myofibril assembly by organization of muscle actomyosin into sarcomeres. The sarcomere is the repeating unit of a myofibril in a muscle cell, composed of an array of overlapping thick and thin filaments between two adjacent Z discs.
Identifier: GO:0060298
Synonyms: positive regulation of sarcomere organisation
Parent terms: is a positive regulation of striated muscle cell differentiation; is a positive regulation of cytoskeleton organization; is a regulation of sarcomere organization; is a positive regulation of supramolecular fiber organization
Regulates: positively regulates sarcomere organization
Aspect: biological process
Evidence codes: IGI genetic interaction

Genes annotated directly (2):
- Tm2 (Tropomyosin 2): involved in, IGI with hoip PMID:26293307
- DAAM (Dishevelled Associated Activator of Morphogenesis): involved in, IGI with Act88F PMID:24586196; IGI with Tm2 PMID:24586196
